Gene set: PMC8185471-mmc5.xlsx-SOX15KO unique-Unique Up- Downregulated Genes In SOX15- - Cells Related To Figure S7
Species: Homo sapiens
Database: Enrichr library Rummagene signatures
Study: PMC8185471
Set type: gene sets mined from supplementary tables of open-access papers
Resource: https://rummagene.com/

Labelled up (162):
ZNF524, CHRFAM7A, MT1X, PRKACB, ADAMTS8, BNC2, SYTL5, ANP32E, GAB2, NAALADL2, ODAM, TMEM26, MVP, OVOL1, KCNJ18, KCNK12, FRY, JUNB, PRSS12, SMIM32, SGCG, IRX6, ENTPD3, GSTA1, GAP43,
DCC, C2CD4B, OR5V1, SNAI1, KLRB1, SMAD7, GALNTL6, TMPPE, EPHA3, KLF4, RAMP1, CD200R1L, NCKAP5, TPRA1, GSTA5, GABRA1, CXCL2, CHRNA7, RIN3, DLX1, UTS2R, OLFM3, SYNPO2, NDUFC2-KCTD14, TMTC1,
FAM184B, PLPP4, COL22A1, GABRA4, INSYN2B, CRLF1, ZFPM1, OR4M1, PEG10, NALF1, CXCL3, KCND3, CD200R1, NKX2-4, NR4A2, CHST8, CXCL1, VGLL3, PLEKHA4, ADM, IL6R, RNF144B, MT2A, ANKS4B, GRM8,
RCAN2, GSTA3, ANKUB1, FABP3, ZSCAN5DP, GSTA2, GAB4, MN1, ADRA2A, TUSC1, FOXF1, ADAMTSL3, BARX1, CA8, HDAC9, EFNB2, FMN2, GRIA2, PCDH7, DCX, SLC6A1, SH3RF2, ZSCAN5C, ADGRA2, KCNJ3,
SIX1, PDE4B, GADL1, KANK4, SOX6, SHROOM4, MIDEAS, UTF1, CDH9, TAC3, FRRS1, IFFO2, ESRRG, SAMD11, MCOLN1, KCNJ12, GAREM1, RNF152, INHBB, ECEL1, TICAM1, FOXF2, HERC3, NDUFC2, RASD1,
GLIS3, ZSCAN5A, OR4M2B, FAM162B, RGS1, LZTS1, CHRDL1, MACROD1, CACNA2D3, MAB21L3, FEM1A, NPFF, TRAPPC3L, PPP1R16B, PTPRC, TRPC6, H2BC26, WASL, DOCK2, ZSCAN5B, FA2H, POMK, GABRA2, OR1C1, OR4M2,
GPER1, ASXL3, IER5L, SLC25A48, CHST1, ST6GAL1, GNG2, APBA1, EPHA7, HCK, OPRK1, GAPT
